# response to peptide hormone (GO:0043434)

Organism: Mus musculus
Source: miEAA, GO Annotations indirect mature

microRNAs (76):
- mmu-miR-181b-5p
- mmu-miR-466e-3p
- mmu-miR-881-3p
- mmu-miR-466q
- mmu-miR-466c-3p
- mmu-miR-3057-3p
- mmu-miR-297b-3p
- mmu-miR-3082-5p
- mmu-miR-301b-3p
- mmu-miR-125b-5p
- mmu-miR-223-3p
- mmu-miR-106b-5p
- mmu-miR-466k
- mmu-miR-124-3p
- mmu-miR-149-5p
- mmu-miR-20a-5p
- mmu-miR-743a-3p
- mmu-miR-466p-3p
- mmu-miR-345-3p
- mmu-miR-30e-5p
- mmu-miR-664-3p
- mmu-miR-467f
- mmu-miR-2183
- mmu-miR-669m-3p
- mmu-miR-1983
- mmu-miR-5116
- mmu-miR-126a-3p
- mmu-miR-224-5p
- mmu-miR-351-5p
- mmu-miR-463-3p
- mmu-miR-703
- mmu-miR-412-3p
- mmu-miR-669c-3p
- mmu-miR-9-5p
- mmu-miR-376b-3p
- mmu-miR-466d-3p
- mmu-miR-1195
- mmu-miR-181d-5p
- mmu-miR-466i-5p
- mmu-miR-15a-5p
- mmu-miR-135a-2-3p
- mmu-miR-296-3p
- mmu-miR-758-3p
- mmu-miR-3102-3p
- mmu-miR-181a-5p
- mmu-miR-181c-5p
- mmu-miR-466n-3p
- mmu-let-7b-5p
- mmu-miR-384-3p
- mmu-miR-743b-3p
- mmu-miR-376c-3p
- mmu-miR-17-5p
- mmu-miR-106a-5p
- mmu-miR-466b-3p
- mmu-miR-24-3p
- mmu-miR-23a-3p
- mmu-miR-467g
- mmu-miR-669f-3p
- mmu-miR-875-5p
- mmu-miR-93-5p
- mmu-miR-125a-5p
- mmu-miR-363-5p
- mmu-miR-7b-5p
- mmu-miR-19b-3p
- mmu-miR-1958
- mmu-miR-139-5p
- mmu-miR-466d-5p
- mmu-miR-709
- mmu-miR-466l-5p
- mmu-miR-146a-5p
- mmu-miR-3089-5p
- mmu-miR-324-3p
- mmu-miR-466f-3p
- mmu-miR-466a-3p
- mmu-miR-145a-5p
- mmu-miR-3082-3p
